Organism: Homo sapiens
Source: Probes & Drugs

Targets (4):
- KCNH2 (potassium voltage-gated channel subfamily H member 2): biochemical pActivity 5.21
- SLC6A3 (solute carrier family 6 member 3): cellular pActivity 5.31
- SLC6A2 (solute carrier family 6 member 2): cellular pActivity 7.52
- SLC6A4 (solute carrier family 6 member 4): cellular pActivity 7.8

Compound: PD089380
